microRNA set: GO0032279 asymmetric synapse
Species: Rattus norvegicus
Database: miEAA, miRWalk GO mature

microRNAs (5):
rno-miR-150-5p, rno-miR-181a-5p, rno-miR-290, rno-miR-342-3p, rno-miR-34a-5p
